microRNA set: TAF8
Species: Homo sapiens
Database: miEAA, miRTarBase mature

microRNAs (99):
- hsa-miR-1224-3p
- hsa-miR-1247-3p
- hsa-miR-1260a
- hsa-miR-1260b
- hsa-miR-1283
- hsa-miR-1587
- hsa-miR-15b-3p
- hsa-miR-1827
- hsa-miR-188-5p
- hsa-miR-1910-3p
- hsa-miR-194-3p
- hsa-miR-203b-3p
- hsa-miR-214-5p
- hsa-miR-219a-1-3p
- hsa-miR-24-3p
- hsa-miR-25-3p
- hsa-miR-298
- hsa-miR-3190-3p
- hsa-miR-32-5p
- hsa-miR-335-5p
- hsa-miR-342-3p
- hsa-miR-3612
- hsa-miR-3620-5p
- hsa-miR-363-3p
- hsa-miR-367-3p
- hsa-miR-3675-3p
- hsa-miR-3689d
- hsa-miR-377-5p
- hsa-miR-3921
- hsa-miR-4284
- hsa-miR-4318
- hsa-miR-4325
- hsa-miR-4492
- hsa-miR-4498
- hsa-miR-4505
- hsa-miR-4537
- hsa-miR-455-3p
- hsa-miR-4640-5p
- hsa-miR-4649-3p
- hsa-miR-4653-5p
- hsa-miR-4656
- hsa-miR-4675
- hsa-miR-4684-5p
- hsa-miR-4726-5p
- hsa-miR-4741
- hsa-miR-4755-3p
- hsa-miR-4780
- hsa-miR-4786-3p
- hsa-miR-485-5p
- hsa-miR-495-5p
- hsa-miR-5001-5p
- hsa-miR-5008-5p
- hsa-miR-500a-3p
- hsa-miR-508-5p
- hsa-miR-548at-5p
- hsa-miR-548c-3p
- hsa-miR-5787
- hsa-miR-579-3p
- hsa-miR-603
- hsa-miR-6077
- hsa-miR-6079
- hsa-miR-6086
- hsa-miR-6089
- hsa-miR-623
- hsa-miR-6499-3p
- hsa-miR-650
- hsa-miR-6508-3p
- hsa-miR-6511a-5p
- hsa-miR-6514-3p
- hsa-miR-6516-5p
- hsa-miR-664b-3p
- hsa-miR-665
- hsa-miR-671-5p
- hsa-miR-6716-5p
- hsa-miR-6771-3p
- hsa-miR-6777-5p
- hsa-miR-6780b-3p
- hsa-miR-6811-3p
- hsa-miR-6828-5p
- hsa-miR-6829-5p
- hsa-miR-6833-5p
- hsa-miR-6847-3p
- hsa-miR-6851-5p
- hsa-miR-6866-3p
- hsa-miR-6884-5p
- hsa-miR-6889-5p
- hsa-miR-7-5p
- hsa-miR-7114-5p
- hsa-miR-7158-3p
- hsa-miR-7162-3p
- hsa-miR-762
- hsa-miR-766-5p
- hsa-miR-767-5p
- hsa-miR-7703
- hsa-miR-7847-3p
- hsa-miR-8485
- hsa-miR-92a-3p
- hsa-miR-92b-3p
- hsa-miR-93-5p
